Curated Gene Ontology annotations of one organism
Evidence codes: ISS sequence or structural similarity

host cell Golgi apparatus (cellular component, GO:0044177)
- P08491 (Structural polyprotein): located in, ISS

host cell cytoplasm (cellular component, GO:0030430)
- P08491: located in, ISS

host cell cytoplasmic vesicle membrane (cellular component, GO:0044162)
- P13888 (Polyprotein nsP1234): located in, ISS

host cell endoplasmic reticulum (cellular component, GO:0044165)
- P08491: located in, ISS

host cell nucleus (cellular component, GO:0042025)
- P08491: located in, ISS

host cell plasma membrane (cellular component, GO:0020002)
- P08491: located in, ISS

virion membrane (cellular component, GO:0055036)
- P08491: located in, ISS

poly(A) RNA polymerase activity (molecular function, GO:1990817)
- P13888: enables, ISS

symbiont-mediated suppression of host toll-like receptor signaling pathway (biological process, GO:0039722)
- P08491: involved in, ISS

Organism: Ross river virus (STRAIN T48)
